Organism: Homo sapiens
Source: ChEA3 tissue library, skin
Content: genes co-expressed with the factor in samples of this tissue

Co-expressed genes (300):
RPL12P31, SGF29, TRPT1, PRPF40B, CCDC51, TMEM150A, BP-2168N6.1, ZP3, IFNWP19, SLC4A3, CCDC87, OR56A4, CIB3, AC078899.1, TUBA5P, REG4, RP11-1100L3.4, TKTL2, MC3R, ANKRD60, RP11-746M1.8, GPR32P1, C20orf173, RP1-172H20.4, GRPEL2P3,
HNRNPA3P9, CDH16, AP000889.1, GPR152, MBLAC1, OR10C1, UMOD, LL22NC03-84E4.13, CH507-9B2.2, AC114755.3, RP11-472G23.3, TRPM5, REG1A, MAGEB6, GP9, CELA1, BANF1P4, NANOS2, CSPG4P10, FEM1AP4, TSPY11P, IGLVIV-64, TSPY12P, RP11-567B20.2, OR6P1,
SLC25A20P1, CTRB1, DUX4L16, RP11-438O11.1, IL31, FGF21, OR2A12, CTD-2267D19.7, RTP1, SBK3, IMMP1LP3, ASB10, RP11-288G3.4, CICP24, ECE2, RP11-146P2.1, RP11-1379J22.7, RP11-393N21.1, SIGLECL1, REG3A, RP11-747H12.1, CEACAM20, RPS29P26, SPANXN1, SIGLEC28P,
TRPC6P1, C7orf33, ARAFP1, AP005242.1, SPAG11A, PRR23D2, TSPY13P, RP5-1014O16.1, ITIH1, FKBP4P8, RP11-627K11.5, RP1-202I21.3, RP11-775E10.1, MTCO1P52, RP5-1014O16.9, MRPS16P2, RPS12P10, PRR23D1, ENPP7P9, LL22NC03-23C6.15, PROP1, TSPY1, RP11-131M6.3, COX6B1P2, PTBP1P,
CTD-2358C21.2, CTC-369M3.1, MTCO2P32, TNP2, RP11-399L7.3, AC016696.1, UBQLN1P1, MARK2P14, CLUHP1, IGHD3-16, RP4-630C24.1, CTA-369K23.1, RBMY2XP, KLF2P3, RP11-88L20.1, IGHV1OR16-1, RP11-598O8.1, HBBP1, AC017028.1, ABHD17AP8, RP11-232A1.2, RP11-8L8.1, RP11-203M5.6, RP11-386M24.5, RP11-81A1.8,
VENTXP7, SLC29A4P2, OPN1LW, RP11-529A4.12, WFDC9, CD177P1, OR5G1P, RP1-13D10.2, IGHVIV-44-1, RP5-1025A1.2, AC005626.3, YBX1P5, OR8I1P, RP11-688D15.2, RP11-432M8.21, OR4A13P, RP11-478C6.1, AC006335.6, CTC-422A18.1, OR6Y1, MTCO1P30, CICP17, CRIPTOP5, CDK2AP2P2, RP4-614O4.11,
OR2M5, ZNF847P, CICP8, AC079325.6, CAPNS1P1, FOXI2, OR1P1, RP11-632K21.6, DUX4L52, RP11-432M8.4, ATP6V1G1P2, GPR139, CTB-60E11.11, UQCC1, OR10D5P, TBATA, RPL6P5, SRMP1, RP11-597A11.3, CDC14C, MESP1, MEP1AP4, RP11-548K12.5, CLUHP5, CEACAMP5,
OR2T7, ATP5F1AP4, RP1-298M8.1, ISM2, TRPC7, RBMY1A1, RP11-294C11.7, AC136616.3, NPAP1P7, RP3-406A7.1, EVX1, OR5B2, SAGE4P, FOXO3B, PHB1P20, PGBD4P1, AC026369.1, AF146191.8, RP11-274J2.1, RP11-419N10.5, AC018712.2, WASF1P1, BPIFB4, RP11-812E19.12, OR5T2,
VN1R32P, CELA3A, OR5AP2, USP17L11, RP11-670N15.2, PGA4, RP11-432M8.5, RP11-361M10.3, EFCAB8, IGHV3-76, USP17L10, OR5J1P, ZSWIM5P2, RP11-452D2.2, REG3G, RP11-147B8.4, NBPF21P, ANHX, SSC4D, IRF5P1, RP11-321E2.6, RP11-1315F8.2, HTR3C, PABPC1P8, SALL1P1,
IGKV2D-14, TSPY8, NXPE2P1, IGKV2-23, RNASEH1P1, RP11-40B20.1, AC026150.6, AC018865.5, OR8D4, LCNL1, NXPH3, CDY2B, RP11-441G8.1, CH507-254M2.6, HEATR9, MOXD2P, OR2AE1, OR7E93P, CACNG3, PRSS29P, OR52Y1P, RP3-369A17.2, SIX6, TNXA, PPP1R10P1,
CDY7P, OR3B1P, KRT125P, CTC-260E6.7, KRT18P16, CES3, MRPS31P1, TLR9, RP11-45H22.1, OR2L9P, HTR6, RFPL4AL1, NDUFA3P6, RHO, RP11-504E21.1, CT476828.21, CT476828.5, AC117947.1, MMP26, IGKV1D-37, AC109344.1, TEX14BP, TRAPPC2L, RP11-322E11.1, RP11-1236K1.8,
CH17-118O6.4, CACNG2, RP11-368M16.6, RP11-12A20.8, TTTY25P, AC007274.5, RP11-552J9.13, MTND4P2, RFPL4A, RP3-465N24.5, GLDCP1, RP11-14I2.2, FOXD4L3, CA5AP1, FLRT1, FAM90A24, IL25, RP11-97I14.1, RP11-295P22.4, OR13A1, RP11-92C4.4, RP11-960H2.1, CTD-2557P19.4, IFNWP9, PHKA1P1

Transcription factor: ZNF79 (zinc finger protein 79)
